OR3A2 (Homo sapiens): relations recorded in MSigDB transcription factor motif sets

OR3A2 has its expression controlled by ESRRA; IRF1.